replication fork protection complex
Homo sapiens, Harmonizome dataset COMPARTMENTS Text-mining Protein Localization Evidence Scores

A protein complex conserved in eukaryotes and associated with the replication fork; the complex stabilizes stalled replication forks and is thought to be involved in coordinating leading- and lagging-strand synthesis and in replication checkpoint signaling. (Gene Ontology, GO_0031298)

Set type: cellular component
Association: protein-cellular component associations from automated text-mining of biomedical literature
Measurement: association by text-mining

Genes (32):
TIPIN WDHD1 TIMELESS CDC45 CLSPN MCM2 TELO2 MCM7 MRC1 GINS4 DDX11L8 DDX11 CHEK1 DBF4 RAD52 ATAD5 FOXL2 MCM5 MCM10 SKP1 MCM4 CDC7 TOP1 RFC3 RFC5
CASK RFC4 RFC1 CUL1 RFC2 ATR PCNA
